HALOFANTRINE HYDROCHLORIDE
Homo sapiens, DSigDB

Evidence: approved drug, PubChem bioassay activity

Targets (9):
- UBE2N (ubiquitin conjugating enzyme E2 N)
- MDM4 (MDM4 regulator of p53)
- IDH1 (isocitrate dehydrogenase (NADP(+)) 1): Potency 14.581 uM
- HSP90AA1 (heat shock protein 90 alpha family class A member 1): AC50_uM 7.27 uM
- TDP1 (tyrosyl-DNA phosphodiesterase 1): Potency 10.3225 uM; Potency 12.9953 uM
- CYP2D6 (cytochrome P450 family 2 subfamily D member 6 (gene/pseudogene)): Potency 3.9811 uM
- MDM2 (MDM2 proto-oncogene)
- PPP1CA (protein phosphatase 1 catalytic subunit alpha)
- APAF1 (apoptotic peptidase activating factor 1)
